# R3AL(WBbt:0004036)

Organism: Caenorhabditis elegans
Source: WormEnrichr library Anatomic Associations WormBase 2018
Set type: genes associated with an anatomical structure

Genes (27):
arl-13, arl-6, bbs-1, bbs-2, bbs-5, bbs-8, ceh-13, che-13, che-2, cho-1, dmd-3, eat-20, gly-2, ins-2, ldb-1, lov-1, mab-20, mab-21, mab-23, mab-3, mec-6, osm-12, osm-5, pkd-2, sop-3,
unc-130, unc-17
